Joubert syndrome 6
Drosophila melanogaster, Alliance of Genome Resources disease annotations

A Joubert syndrome that has material basis in homozygous or compound heterozygous mutation in the TMEM67 gene on chromosome 8q22.

Identifier: DOID:0111001
Synonyms: JBTS6
Parent terms: is a Joubert syndrome; is a ocular motility disease; is a kidney disease
Evidence codes: IEA electronic annotation

Associated genes (1):
- CG15923 (uncharacterized protein): implicated via orthology, IEA based on TMEM67 (Hsa), Tmem67 (Mmu)
